Organism: Homo sapiens
Source: Harmonizome dataset HMDB Metabolites of Enzymes
Set type: metabolite
Association: protein-metabolite associations by manual literature curation
Measurement: association by literature curation

Genes (34):
- APOA1 (apolipoprotein A1)
- APOA4 (apolipoprotein A4)
- APOA5 (apolipoprotein A5)
- APOB (apolipoprotein B)
- APOC3 (apolipoprotein C3)
- APOE (apolipoprotein E)
- CD36 (CD36 molecule (CD36 blood group))
- CEL (carboxyl ester lipase)
- CES1 (carboxylesterase 1)
- CETP (cholesteryl ester transfer protein)
- CPT1A (carnitine palmitoyltransferase 1A)
- CPT1B (carnitine palmitoyltransferase 1B)
- CPT2 (carnitine palmitoyltransferase 2)
- DGAT1 (diacylglycerol O-acyltransferase 1)
- DGAT2 (diacylglycerol O-acyltransferase 2)
- LIPA (lipase A, lysosomal acid type)
- LIPC (lipase C, hepatic type)
- LIPE (lipase E, hormone sensitive type)
- LIPF (lipase F, gastric type)
- LIPG (lipase G, endothelial type)
- LPL (lipoprotein lipase)
- MGLL (monoglyceride lipase)
- MOGAT1 (monoacylglycerol O-acyltransferase 1)
- MOGAT2 (monoacylglycerol O-acyltransferase 2)
- MOGAT3 (monoacylglycerol O-acyltransferase 3)
- MTTP (microsomal triglyceride transfer protein)
- P4HB (prolyl 4-hydroxylase subunit beta)
- PLB1 (phospholipase B1)
- PNLIP (pancreatic lipase)
- PNLIPRP1 (pancreatic lipase related protein 1)
- PNLIPRP2 (pancreatic lipase related protein 2 (gene/pseudogene))
- PNPLA3 (patatin like domain 3, 1-acylglycerol-3-phosphate O-acyltransferase)
- PNPLA4 (patatin like domain 4, phospholipase and triacylglycerol lipase)
- SLC27A1 (solute carrier family 27 member 1)

Gene set: TG(15:0/20:4(5Z,8Z,11Z,14Z)/20:4(8Z,11Z,14Z,17Z))
Link: http://www.hmdb.ca/metabolites/HMDB43535
